# PMC10319852-mmc1.xlsx-up-regulated DEGs-Gene Symbol

Organism: Homo sapiens
Source: Enrichr library Rummagene signatures
Set type: gene sets mined from supplementary tables of open-access papers
Resource: https://rummagene.com/

Labelled up (591):
TRIP13 HOXA10 MRGBP SNAPC1 MEST MTERF3 CENPE DNMT3B RRM2 CCNA1 IFI30 MMP3 MSH6 CCNB2 UCHL1 PRNP PTPRK BORA FSTL1 CEP55 CCNA2 MNAT1 PNO1 CHEK1 CDK1
DPY19L1 BLM COL4A1 ORC6 OSR2 RSAD2 ZNF532 SEMA3C DPY19L4 SPOCK1 PLOD2 ENAH LDHB MAGEA12 SCARB1 SPC25 PSRC1 SLC7A11 ENO2 CENPM MMP12 IFIT1 MAGEA3 NCAPG2 P3H4
DDX39A APMAP PBK MYO1B MAGEA6 DSCC1 AKR1C1 NCF2 S100A8 DTL MYBL1 KIF4B COL6A2 LGALS1 PRKDC KRT8 DDX12P CDCA3 ETV5 PCOLCE2 NCAPD2 PAK2 ITGB4 MFHAS1 CCNE2
ISLR GINS4 DHCR7 CDC42EP3 CDKN3 RFC4 ITGA6 IFIT1B LRP5 IRS1 HLTF CTSK SLCO1B1 ABCC5 HOXB7 UBE2C EPHB4 DBF4 NUDT1 VRK1 RBP1 TMEM185B AP3M2 FSCN1 SERPINE1
ACOT9 KNTC1 BRIX1 SNX10 TRIB2 ADAM23 PTK2 CDC6 NTS MLIP KLHL7 AKR1B1 CBX6 MARCKSL1 MMP11 MYO10 KIF4A LAMB1 APOL2 ZIC1 SPARC KHDC1 APOBEC3H ATP2B1 TGFBI
TK1 NFATC1 SLC20A1 LAMP3 VCAM1 MCM2 SLCO1B7 LAMB3 GOLM1 HMGA2 BUB1 DACT1 MLF1 CKS1B IL36G CXCL11 MAD2L1 RIF1 CSGALNACT2 MLLT11 GTSE1 BCL6 SLCO1B3 ITPRID2 RPA3
XCL1 EPCAM GPR161 PGF AGRN CHST15 KIF15 ACKR3 DLX2 MAGEA9 TIMELESS MSH2 PLAT LAMC1 AIM2 MAGEA2 THY1 RAD54L TBC1D31 KPNA2 FANCI DYNC1I1 RAD51AP1 TNFAIP3 TYMS
SHCBP1 RADX RAD51 LY96 FEZ1 RFC3 CHRM3 PRPS1 THBS1 SLC12A7 ARTN ACTL6A LSG1 HOXC10 LRRC17 CHODL DHRS2 MMD PLAUR CALU FADS3 FST ANO1 VOPP1 BICD1
SLC3A2 COL7A1 SAV1 ASPM APOBEC3B ANKRD10 CBS FTL STC1 GMNN COL4A2 CEBPB KCNS3 ZWILCH CXCL1 CDK4 JAG2 CSE1L KHDC1L SNAI2 XCL2 IFI44L MCM10 HOXD11 PLAG1
FOXE1 GSDME HOMER3 HACD3 CD163 PLTP ISG15 FAP IFITM3 MMP1 DNMT1 GLI2 TMEM132A IGFBP7 TCF3 COL5A1 LOXL2 NCAPG CDC45 TFRC STIL DDX60 SMYD3 ATAD2 DNA2
TGS1 PFN2 SLC25A36 STEAP1B PCNA GINS2 ECT2 NPTX2 ALCAM KIF18A SCCPDH INHBA IFIT3 SFRP4 SLC16A1 CENPF LAPTM4B BUB1B IGFBP4 NUAK1 E2F3 HSPH1 TIMP3 SCRN1 AKR1C4
ASNS APOBEC3D IGF2BP3 TIMP1 SPAG5 CXCL3 INHBB GINS1 MRPS17 GREM1 FZD7 TOP2A PPT1 SLC39A14 NUP107 PTH2R LAMC2 PLA2G7 POGLUT2 PCOLCE ENY2 NETO2 PUS7 LARP6 CUX1
DSG2 MSANTD3-TMEFF1 PROCR IFITM1 NUDT11 PITX2 MAGEA10 STMN1 PLXNA1 COL10A1 VCAN OLFM1 NRCAM TMEM45A CBX3 TAF1A COL4A5 CDH3 FAT1 PRSS23 PDGFA DNM1 POSTN TTK NDC80
P4HA1 PTDSS1 BAMBI PARP12 COCH LAMA3 PLOD3 GOLIM4 AKR1C2 SSB PMEPA1 MMP9 IGFBP3 SLC12A8 MDC1 DRAM1 SERPINH1 BHLHE41 KDELR3 NIPSNAP2 THBS2 SINHCAF ADGRL3 RUVBL1 AURKA
CXCL13 RAD21 RPL39L ATP6V1C1 CA9 PTP4A3 POLQ ZWINT GCLM GALNT6 APOL1 ARHGAP8 PANX1 SIX1 AURKB BPNT2 GLS LUM FZD2 MET LBH MYBL2 BID HAT1 MRE11
MELK BGN COL1A2 SLC38A6 TOPBP1 APOBEC3F CCL20 POLE2 SLC39A6 AKR1C3 MKI67 TMEM158 NCAPH SOAT1 HEY1 ADA CKS2 TBL1XR1 ODC1 PAICS SH3BP4 LY6E ILF3 FUT8 POU2AF1
POPDC3 HJURP TRA2B ATP1B3 AMIGO2 PARP2 ITPR3 POLR2K COL5A2 TGIF2 IPO9 ATP2C1 TWIST1 HDGFL3 LOXL1 MMP2 SOCS1 EN1 IFI44 LRP12 KIF2C SLC2A1 CDK14 PSMB9 CHST2
SLC6A8 GEMIN2 NEK2 DDX11L8 C1S CCNB1 KIF14 CENPI CBLB NUP155 NUDT10 LOX DLGAP5 GGH E2F6 KIF18B FN1 SLC25A32 CDC20 RARRES1 SEL1L3 TNFAIP6 CPT1A RHOBTB3 CXCL10
WDHD1 MINPP1 F2R ABCG1 MAGEA4 PLAU ADAMDEC1 TUSC3 HMGB3 NID2 ALMS1 CALB1 TMEM38B TPX2 COL6A3 COL9A3 MAGEA9B SPP1 TRAM2 SHOX2 COL3A1 ACD DDX11 PXDN GMPS
CDKN2A RSRC1 APOC1 PIMREG MYO5A FABP6 HSPD1 PTHLH NFE2L3 PRC1 APOBEC3G CXCL2 STAT1 THAP12 MFAP2 SULF1 MYH10 TEAD4 YEATS2 UBE2S MORC2 LRP8 NEDD9 MTCL1 ADAM12
CTTN MTHFD2 NASP SOX4 FAM216A FZD6 RFC5 COL11A1 TMEFF1 EPB41L4B IFI35 STEAP1 SHANK2 FOXM1 EZH2 POLR2H GPNMB LRRC8D CDC25B TRAF5 NRN1 RNASEH2A MCM4 HTRA1 CLIC4
RUNX3 FBN2 FXR1 GUCY1A1 MAGEA2B ITGAV COL1A1 PPFIA1 TMEM135 ACVR1 TOR3A ASPN IQCJ-SCHIP1 MFAP5 MCM7 KIF23 TXNRD1 BMP7 AEBP1 STK3 CERS2 FADD U2SURP MAGEA8 MAGEA1
IGF2BP2 FEN1 HSPBAP1 PCLAF GRB10 STC2 ACOT13 BIRC5 MMP13 BAG2 EXO1 BST2 MCM6 POLA2 MAGEA11 SPATS2 TIPIN NUSAP1 NID1 NELL2 TTI1 RAD54B MCM3 NEMP1 KRT17
LPCAT1 TNC FBXO5 ARPC1B HMMR OIP5 MMP10 PLOD1 CDH11 KIF20A SLC33A1 ITGA5 RAI14 HSPE1 TUBB2B EIF2AK2

Study: PMC10319852
